GO term: endosome organization
Species: Gallus gallus
Database: Gene Ontology annotations
Description: A process that is carried out at the cellular level which results in the assembly, arrangement of constituent parts, or disassembly of endosomes.
Identifier: GO:0007032
Synonyms: endosome organisation
Parent terms: is a vesicle organization; part of endomembrane system organization
Child terms with annotated genes: multivesicular body organization (6); endosomal lumen acidification (1); intralumenal vesicle formation (1); endosome membrane tubulation (4)
Aspect: biological process
Evidence codes: IBA biological aspect of ancestor; IEA electronic annotation; ISS sequence or structural similarity

Genes annotated directly (3):
- AKTIP (AKT interacting protein): involved in, IEA; ISS
- HOOK1 (hook microtubule tethering protein 1): involved in, IEA; ISS
- STX10 (syntaxin 10): involved in, ISS

Genes annotated directly: involved in, IEA (13):
SNX33, DNM1, CHMP2B, VPS33B, DNAJC13, WASHC4, LAMTOR1, UBR4, RNF26, RAB22A, BLOC1S6, HOOK3, EXOC8

Genes annotated directly: involved in, IBA (5):
PLEKHF2, PI4K2B, VPS11, PI4K2A, WASHC5

Genes annotated directly: involved in, IBA; IEA (8):
ARFGEF2, FHIP1B, PHETA1, PHETA2, PLEKHF1, SQSTM1, USP8, VPS18

Further genes annotated to more specific terms (12):
RILP, VPS37B, SNX5, SNF8, MICALL2, VPS37C, TMEM9, TMCC1, SNX1, VPS4B, RAB11A, VPS4A
